microRNA set: mir-3188
Species: Homo sapiens
Database: miEAA, miRBase Family precursor

microRNAs (1):
hsa-mir-3188
